# regulation of proteasomal protein catabolic process

Organism: Homo sapiens
Source: Harmonizome dataset GO Biological Process Annotations 2023
Set type: biological process
Association: gene-biological process associations from curated gene annotations
Measurement: association by literature curation

Any process that modulates the rate, frequency, or extent of the chemical reactions and pathways resulting in the breakdown of a protein or peptide by hydrolysis of its peptide bonds that is mediated by the proteasome. (Gene Ontology, GO_0061136)

Genes (54):
PRKACA, PKD1, RAD23B, TREM2, PSMC2, PINK1, PRKN, DAB2IP, UFL1, ARAF, PSMF1, USP19, OSBPL7, UBQLN4, RAD23A, FBXW7, LAMP3, GLMN, TMTC3, PSME3IP1, GNA12, TMF1, PRKCG, UCHL5, RHBDF1,
PSME3, MARCHF7, OPHN1, ALAD, PSMC3, FMR1, USP14, PSMC5, PSMC6, XPO1, PSME2, BAG2, DDRGK1, PSMD14, DNAAF4, GABARAPL2, ECSCR, F8A1, KCNE2, UBB, PSME1, DESI1, GPX1, HSP90AB1, COMMD1,
APOE, FOXF2, NUDT15, NUPR1

Link: http://amigo.geneontology.org/amigo/term/GO_0061136
